# regulation of tumor necrosis factor-mediated signaling pathway

Organism: Sus scrofa
Source: Gene Ontology annotations
Aspect: biological process
Evidence codes: IBA biological aspect of ancestor; IEA electronic annotation

Any process that modulates the rate or extent of the tumor necrosis factor-mediated signaling pathway. The tumor necrosis factor-mediated signaling pathway is the series of molecular signals generated as a consequence of tumor necrosis factor binding to a cell surface receptor.

Genes annotated directly (2):
- OTULIN (OTU deubiquitinase with linear linkage specificity): involved in, IBA; IEA
- SPATA2 (spermatogenesis associated 2): involved in, IBA; IEA

Genes annotated directly: involved in, IEA (8):
- SHARPIN (SHANK associated RH domain interactor)
- TMC8 (transmembrane channel like 8)
- SYK (spleen associated tyrosine kinase)
- TRIM27 (tripartite motif containing 27)
- USP7 (ubiquitin specific peptidase 7)
- SPHK1 (sphingosine kinase 1)
- HIPK1 (homeodomain interacting protein kinase 1)
- CYLD (CYLD lysine 63 deubiquitinase)

Further genes annotated to more specific terms (21):
- ADAM10 (ADAM metallopeptidase domain 10)
- ADAM17 (ADAM metallopeptidase domain 17)
- ADIPOQ (adiponectin, C1Q and collagen domain containing)
- ANXA4 (annexin A4)
- CPNE1 (copine 1)
- F2RL1 (F2R like trypsin receptor 1)
- GAS6 (growth arrest specific 6)
- GPS2 (G protein pathway suppressor 2)
- H2BC11 (H2B clustered histone 11)
- LAPTM5 (lysosomal protein transmembrane 5)
- LOC100510975 (coiled-coil domain-containing protein 3)
- MMP8 (matrix metallopeptidase 8)
- NLRP2B (NLR family pyrin domain containing 2B)
- NR1H4 (nuclear receptor subfamily 1 group H member 4)
- RIPK1 (receptor interacting serine/threonine kinase 1)
- TAX1BP1 (Tax1 binding protein 1)
- TRAF2 (TNF receptor associated factor 2)
- TRAIP (TRAF interacting protein)
- TRIM32 (tripartite motif containing 32)
- UBE2K (ubiquitin conjugating enzyme E2 K)
- XIAP (X-linked inhibitor of apoptosis)

Identifier: GO:0010803
Synonyms: regulation of TNF signaling; regulation of TNF-mediated signaling pathway; regulation of tumor necrosis factor-mediated signalling pathway
Parent terms: is a regulation of cytokine-mediated signaling pathway
Regulates: regulates tumor necrosis factor-mediated signaling pathway
Child terms with annotated genes: negative regulation of tumor necrosis factor-mediated signaling pathway (12); positive regulation of tumor necrosis factor-mediated signaling pathway (9)
